Organism: Drosophila melanogaster
Source: FlyEnrichr library GO Molecular Function 2018
Set type: genes annotated to a Gene Ontology molecular function

Genes (19):
- Gr10b (Gustatory receptor 10b)
- Gr22a (Gustatory receptor 22a)
- Gr22b (Gustatory receptor 22b)
- Gr22c (Gustatory receptor 22c)
- Gr22d (Gustatory receptor 22d)
- Gr22e (Gustatory receptor 22e)
- Gr22f (Gustatory receptor 22f)
- Gr36a (Gustatory receptor 36a)
- Gr36b (Gustatory receptor 36b)
- Gr36c (Gustatory receptor 36c)
- Gr58a (Gustatory receptor 58a)
- Gr58b (Gustatory receptor 58b)
- Gr59a (Gustatory receptor 59a)
- Gr59b (Gustatory receptor 59b)
- Gr59c (Gustatory receptor 59c)
- Gr59d (Gustatory receptor 59d)
- Gr98b (Gustatory receptor 98b)
- Gr98c (Gustatory receptor 98c)
- Gr98d (Gustatory receptor 98d)

Gene list: bitter taste receptor activity (GO:0033038)
